orofacial cleft
Homo sapiens, Harmonizome dataset DISEASES Experimental Gene-Disease Association Evidence Scores

Set type: disease
Association: gene-disease associations by integrating evidence from experimental studies
Measurement: genetic association by data aggregation from genome-wide association and other genetic association studies

Genes (54):
JAM3 ABCA4 MAFB UTP25 SYT14 THADA DCAF4L2 EPHA3 VAX1 PAX7 TRAF3IP3 NTN1 SEMA4D TPM1 SH3BP4 TXNDC16 CYRIA COL8A1 ZIC2 FMN1 FILIP1L CMSS1 IRF6 BEST3 TTC27
ACOT12 SPRY2 PAK1 PCDH7 DOCK2 LRRC7 OR5AR1 RASGRF2 KLHL26 TTR KLHL1 CNTN3 BMP6 CADM1 MKI67 NKAIN3 ATXN3 PAX5 MAST4 FHIT ZFHX4 GRM7 GALNT17 HSD11B1 FGFR2
HNRNPA1P4 PARD6B FRMD3 C3orf52
